Organism: Homo sapiens
Source: DisGeNET, curated associations
Class: Finding

Associated genes (77):
- COL2A1 (collagen type II alpha 1 chain): score 0.40; GENOMICS_ENGLAND; 0 papers
- SLC26A2 (solute carrier family 26 member 2): score 0.40; GENOMICS_ENGLAND; 0 papers
- IHH (Indian hedgehog signaling molecule): score 0.40; GENOMICS_ENGLAND; 0 papers
- MMP13 (matrix metallopeptidase 13): score 0.40; GENOMICS_ENGLAND; 0 papers
- NPR2 (natriuretic peptide receptor 2): score 0.40; GENOMICS_ENGLAND; 0 papers
- PCNT (pericentrin): score 0.40; GENOMICS_ENGLAND; 0 papers
- TRIP11 (thyroid hormone receptor interactor 11): score 0.40; GENOMICS_ENGLAND; 0 papers
- ACP5 (acid phosphatase 5, tartrate resistant): score 0.30; GENOMICS_ENGLAND; 0 papers
- ACAN (aggrecan): score 0.30; GENOMICS_ENGLAND; 0 papers
- NKX3-2 (NK3 homeobox 2): score 0.30; GENOMICS_ENGLAND; 0 papers
- BMPR1B (bone morphogenetic protein receptor type 1B): score 0.30; GENOMICS_ENGLAND; 0 papers
- RUNX2 (RUNX family transcription factor 2): score 0.30; GENOMICS_ENGLAND; 0 papers
- CDKN1C (cyclin dependent kinase inhibitor 1C): score 0.30; GENOMICS_ENGLAND; 0 papers
- COL1A1 (collagen type I alpha 1 chain): score 0.30; GENOMICS_ENGLAND; 0 papers
- COL9A1 (collagen type IX alpha 1 chain): score 0.30; GENOMICS_ENGLAND; 0 papers
- COL9A2 (collagen type IX alpha 2 chain): score 0.30; GENOMICS_ENGLAND; 0 papers
- COL9A3 (collagen type IX alpha 3 chain): score 0.30; GENOMICS_ENGLAND; 0 papers
- COL10A1 (collagen type X alpha 1 chain): score 0.30; GENOMICS_ENGLAND; 0 papers
- COL11A1 (collagen type XI alpha 1 chain): score 0.30; GENOMICS_ENGLAND; 1 papers
- COL11A2 (collagen type XI alpha 2 chain): score 0.30; GENOMICS_ENGLAND; 1 papers
- COMP (cartilage oligomeric matrix protein): score 0.30; GENOMICS_ENGLAND; 0 papers
- CTSK (cathepsin K): score 0.30; GENOMICS_ENGLAND; 0 papers
- DHCR24 (24-dehydrocholesterol reductase): score 0.30; GENOMICS_ENGLAND; 0 papers
- EVC (EvC ciliary complex subunit 1): score 0.30; GENOMICS_ENGLAND; 0 papers
- EXT1 (exostosin glycosyltransferase 1): score 0.30; GENOMICS_ENGLAND; 0 papers
- EXT2 (exostosin glycosyltransferase 2): score 0.30; GENOMICS_ENGLAND; 0 papers
- FBN1 (fibrillin 1): score 0.30; GENOMICS_ENGLAND; 0 papers
- FGFR1 (fibroblast growth factor receptor 1): score 0.30; GENOMICS_ENGLAND; 0 papers
- FGFR3 (fibroblast growth factor receptor 3): score 0.30; GENOMICS_ENGLAND; 0 papers
- FGFR2 (fibroblast growth factor receptor 2): score 0.30; GENOMICS_ENGLAND; 0 papers
- FLNA (filamin A): score 0.30; GENOMICS_ENGLAND; 0 papers
- FLNB (filamin B): score 0.30; GENOMICS_ENGLAND; 0 papers
- GLI3 (GLI family zinc finger 3): score 0.30; GENOMICS_ENGLAND; 0 papers
- HSPG2 (heparan sulfate proteoglycan 2): score 0.30; GENOMICS_ENGLAND; 0 papers
- KIF22 (kinesin family member 22): score 0.30; GENOMICS_ENGLAND; 0 papers
- LIFR (LIF receptor subunit alpha): score 0.30; GENOMICS_ENGLAND; 0 papers
- MATN3 (matrilin 3): score 0.30; GENOMICS_ENGLAND; 1 papers
- MMP9 (matrix metallopeptidase 9): score 0.30; GENOMICS_ENGLAND; 0 papers
- NEK1 (NIMA related kinase 1): score 0.30; GENOMICS_ENGLAND; 0 papers
- ROR2 (ROR family WNT receptor 2): score 0.30; GENOMICS_ENGLAND; 0 papers
- DDR2 (discoidin domain receptor tyrosine kinase 2): score 0.30; GENOMICS_ENGLAND; 0 papers
- PRKAR1A (protein kinase cAMP-dependent type I regulatory subunit alpha): score 0.30; GENOMICS_ENGLAND; 0 papers
- PTH1R (parathyroid hormone 1 receptor): score 0.30; GENOMICS_ENGLAND; 0 papers
- PTPN11 (protein tyrosine phosphatase non-receptor type 11): score 0.30; GENOMICS_ENGLAND; 0 papers
- SHOX (SHOX homeobox): score 0.30; GENOMICS_ENGLAND; 0 papers
- SOX9 (SRY-box transcription factor 9): score 0.30; GENOMICS_ENGLAND; 0 papers
- TBCE (tubulin folding cofactor E): score 0.30; GENOMICS_ENGLAND; 0 papers
- TRPS1 (transcriptional repressor GATA binding 1): score 0.30; GENOMICS_ENGLAND; 0 papers
- WNT5A (Wnt family member 5A): score 0.30; GENOMICS_ENGLAND; 0 papers
- GDF5 (growth differentiation factor 5): score 0.30; GENOMICS_ENGLAND; 0 papers
- PAPSS2 (3'-phosphoadenosine 5'-phosphosulfate synthase 2): score 0.30; GENOMICS_ENGLAND; 0 papers
- EIF2AK3 (eukaryotic translation initiation factor 2 alpha kinase 3): score 0.30; GENOMICS_ENGLAND; 0 papers
- CHST3 (carbohydrate sulfotransferase 3): score 0.30; GENOMICS_ENGLAND; 0 papers
- IFT140 (intraflagellar transport 140): score 0.30; GENOMICS_ENGLAND; 0 papers
- CUL7 (cullin 7): score 0.30; GENOMICS_ENGLAND; 0 papers
- GPC6 (glypican 6): score 0.30; GENOMICS_ENGLAND; 0 papers
- CILK1 (ciliogenesis associated kinase 1): score 0.30; GENOMICS_ENGLAND; 0 papers
- SLC35D1 (solute carrier family 35 member D1): score 0.30; GENOMICS_ENGLAND; 0 papers
- SULF1 (sulfatase 1): score 0.30; GENOMICS_ENGLAND; 0 papers
- OBSL1 (obscurin like cytoskeletal adaptor 1): score 0.30; GENOMICS_ENGLAND; 0 papers
- TCTN3 (tectonic family member 3): score 0.30; GENOMICS_ENGLAND; 0 papers
- SMARCAL1 (SNF2 related chromatin remodeling annealing helicase 1): score 0.30; GENOMICS_ENGLAND; 0 papers
- DYM (dymeclin): score 0.30; GENOMICS_ENGLAND; 0 papers
- IFT122 (intraflagellar transport 122): score 0.30; GENOMICS_ENGLAND; 0 papers
- ANKH (ANKH inorganic pyrophosphate transport regulator): score 0.30; GENOMICS_ENGLAND; 0 papers
- FAM20C (FAM20C golgi associated secretory pathway kinase): score 0.30; GENOMICS_ENGLAND; 0 papers
- WDR35 (WD repeat domain 35): score 0.30; GENOMICS_ENGLAND; 0 papers
- IFT80 (intraflagellar transport 80): score 0.30; GENOMICS_ENGLAND; 0 papers
- TRPV4 (transient receptor potential cation channel subfamily V member 4): score 0.30; GENOMICS_ENGLAND; 0 papers
- DYNC2H1 (dynein cytoplasmic 2 heavy chain 1): score 0.30; GENOMICS_ENGLAND; 0 papers
- SLC39A13 (solute carrier family 39 member 13): score 0.30; GENOMICS_ENGLAND; 0 papers
- CHST14 (carbohydrate sulfotransferase 14): score 0.30; GENOMICS_ENGLAND; 0 papers
- CANT1 (calcium activated nucleotidase 1): score 0.30; GENOMICS_ENGLAND; 0 papers
- B3GALT6 (beta-1,3-galactosyltransferase 6): score 0.30; GENOMICS_ENGLAND; 1 papers
- EVC2 (EvC ciliary complex subunit 2): score 0.30; GENOMICS_ENGLAND; 0 papers
- ANO5 (anoctamin 5): score 0.30; GENOMICS_ENGLAND; 0 papers
- SH3PXD2B (SH3 and PX domains 2B): score 0.30; GENOMICS_ENGLAND; 0 papers

Disease: Disproportionate short stature
UMLS: C0878659
